Organism: Mus musculus
Source: miEAA, miRWalk Pathways mature

microRNAs (2):
- mmu-miR-340-5p
- mmu-miR-362-5p

microRNA set: mmu00072 Synthesis and degradation of ketone bodies
